Disease: Senior-Loken syndrome 1
Species: Xenopus tropicalis
Database: Alliance of Genome Resources disease annotations
Description: A Senior-Loken syndrome that has material basis in homozygous mutation in the NPHP1 gene on chromosome 2q13.
Identifier: DOID:0061277
Synonyms: SLSN1
Parent terms: is a Senior-Loken syndrome
Evidence codes: IEA electronic annotation

Associated genes (1):
- nphp1 (nephronophthisis 1 (juvenile)): implicated via orthology, IEA based on NPHP1 (Hsa)
